# GDC-0941

Organism: Homo sapiens
Source: DSigDB
Evidence: kinase inhibitor profiling, LINCS panel

Targets (5):
- PIK3CG (phosphatidylinositol-4,5-bisphosphate 3-kinase catalytic subunit gamma): 5.3% of control activity at 10uM
- PIK3CA (phosphatidylinositol-4,5-bisphosphate 3-kinase catalytic subunit alpha): 0.5% of control activity at 10uM; 0.2% of control activity at 10uM; 0.4% of control activity at 10uM; 14.0% of control activity at 10uM
- PDGFRA (platelet derived growth factor receptor alpha): 0.0% of control activity at 10uM
- PIK3CD (phosphatidylinositol-4,5-bisphosphate 3-kinase catalytic subunit delta): 5.2% of control activity at 10uM
- PIK3CB (phosphatidylinositol-4,5-bisphosphate 3-kinase catalytic subunit beta): 0.1% of control activity at 10uM
